# spicule morphology variant WBPhenotype:0000443

Organism: Caenorhabditis elegans
Source: WormEnrichr library Phenotypes WormBase 2018
Set type: genes associated with a phenotype

Genes (15):
- dbl-1 (Protein dbl-1)
- mab-27
- srf-4
- let-23 (Receptor tyrosine-protein kinase let-23;receptor protein-tyrosine kinase)
- lin-48 (Transcription factor ovo-like homolog lin-48)
- lin-29 (C2H2-type domain-containing protein;Zinc finger transcription factor lin-29)
- egl-27 (Egg-laying defective protein 27;GATA-type domain-containing protein)
- egl-38 (Paired box protein 5 homolog)
- vab-3 (Paired box protein 6 homolog)
- lin-47
- srf-9
- lin-9 (Protein lin-9)
- unc-73 (CRAL-TRIO domain-containing protein;DH domain-containing protein;Rho guanine nucleotide exchange factor 26;Triple functional domain protein)
- srf-8
- unc-101 (AP-1 complex subunit mu-1-I;MHD domain-containing protein)
